abnormal pubic symphysis morphology
Mus musculus, Mouse Genome Informatics, Mammalian Phenotype annotations of single-gene genotypes

any structural anomaly of the firm fibrocartilaginous joint in the median plane between the two opposing surfaces of the pubic bones, which are united by an interpubic disc of fibrocartilage as well as the superior and arcuate pubic ligaments

Identifier: MP:0009575
Parent terms: is a abnormal pubis morphology; is a abnormal girdle joint morphology; is a abnormal symphysis morphology
Child terms with annotated genes: absent pubic symphysis (1)

Genes whose perturbation gives this phenotype (4):
- Bmper (BMP-binding endothelial regulator): Bmper<tm1Ysas>/Bmper<tm1Ysas> PMID:17035289
- Ccd (cleidocranial dysplasia): Ccd/Ccd<+>
- Gsc (goosecoid homeobox): Gsc<tm1Pgr>/Gsc<tm1Pgr> PMID:9533949
- Rln1 (relaxin 1): Rln1<tm1Wint>/Rln1<tm1Wint> PMID:9886856; Rln1<tm1Wint>/Rln1<+> PMID:9886856

Further genes annotated to more specific terms (1):
- Trp63 (transformation related protein 63)
